TFAP2C (transcription factor AP-2 gamma)
Homo sapiens, ChEA3 tissue library, innate immunity

Content: genes co-expressed with the factor in samples of this tissue

Co-expressed genes (300):
TMEM26, GATM, FGL1, TMIGD3, ANKRD9, PYGL, THBD, MMRN2, B3GNT5, MMD, PMP22, FCGR2A, SLC28A1, ATP1B1, CA4, CEP170B, PNMA6A, SMOX, SYT6, CEMIP2, NRP1, CRK, PCDH12, PDGFB, TBC1D12,
LILRB5, RAB3IL1, EGFL7, CABLES1, CLCA2, ZNF703, KRT16, CRYBB1, HS3ST1, MTCH1, NAA30, PHLDB1, PALS1, METRNL, NCS1, CD99L2, RP11-364B14.3, C1orf216, FERMT2, BNC2, MAF, MGAT5, DAB2, TOB2, HECTD2,
LRRC4, NAB2, SELENOP, F13A1, TLNRD1, INPP5A, RUSC2, STX12, TBX3, FEZ2, PXDC1, HPGDS, CRY1, TPM4, RHEB, TNFRSF12A, RNF145, DVL1, CASKIN2, EPS15, PGA5, KRTAP4-4, ITM2B, KCTD10, PPP2CB,
ITGB1BP2, FCGRT, SPRED1, APBB3, CNRIP1, RALA, GOLGA6L4, LRIG3, PLEKHG5, DUSP8, STAB1, MAPK6, SLC6A8, KITLG, CNMD, PLAU, OLFML3, FLCN, CCL13, ABLIM3, TRMT5, PMEPA1, CCDC85A, SEMA4C, FOLR2,
ZNF704, ZFYVE28, CASP12, BOD1, ADM, UBTD2, MIER2, CDH5, ITGA9, PYROXD2, TWF1, MMP19, QRFPR, TPRA1, SERTM2, RHOBTB1, GTF2IRD1, DDX3Y, SOAT2, AP2A2, AGAP3, COLGALT2, FZR1, FAM53C, SERPINB2,
SEMA6B, ECM1, TM2D2, INSIG1, IER3, MAP2K3, LAMA5, EEPD1, GPR34, GLULP6, NID1, LPAR6, MAFK, MB21D2, AC010980.2, MNMIP1, RCN3, EDA, SMTN, STARD3NL, CRYL1, MRGBP, TRIM36, ZNF629, TMEM51,
C1QC, MTUS1, RNASE1, RIOX1, ADAM9, DTX1, ARMCX1, PTPRH, PPIF, TMEM9B, RAB5A, TCEAL9, GSTM3, ARRDC3, MSANTD3, APOC3, CILP2, LPCAT1, MEX3D, ARHGAP6, STYXL2, LAMB2, TATDN2, PLPP4, ETV5,
SEPTIN10, RYBP, B3GALT6, SNX9, KRT16P3, ETS2, CD163L1, AXIN1, POFUT2, RAB35, NEUROG3, CLIP2, RAB2A, CHSY1, RBMS1, VPS37B, ZCCHC14, WHRN, DLL1, DNMBP, TNNI3, IGF2BP3, SNX8, HMGB1P41, ZNF777,
IGF2BP2, STARD13, SMS, NOTCH1, NT5DC2, STX1A, LMTK1, CCL26, SLC12A5, TPBGL, MAMDC2, COL23A1, UBE2E1, LIN28B, ADORA3, ABHD16B, FGA, APOA4, MYO7A, GALC, TSPAN15, SGSM2, SH3GL1, STK40, P4HA2,
PITPNC1, SMURF2, SH3PXD2A, FUCA1, WDR45B, UBE2H, EPS8, LRRC8E, IGF1, RABGEF1, NINJ1, KHDRBS3, LGI2, OSGIN1, CD93, ARL8A, TMEM200A, SPAG9, GNPDA1, RABEP1, RTL8C, SIRT2, NPDC1, SNX6, CLTA,
PPP4R1, SBDS, LRRC75B, C8orf58, GPC6, TBATA, GTF2A1, PHF13, ATRN, DNAJB5, TNNC1, TPST2, PGA4, NAB1, HMCN1, CALM1, FGG, TRIM3, SPHK1, AADAC, SERTAD1, PBX4, HSD17B14, RYR1, SNCG,
ATP8B4, SLC9A9, FAM47E-STBD1, GPR68, ADCY6, ROR2, KIRREL1, ADAMTS17, SLC7A4, CYB561, SRRM3, CEBPB, SLC16A10, TSPAN4, EPHB2, CDC14B, MAFG, CD99, ERRFI1, DAPK3, RPTOR, ACAP3, SPIRE1, MTRNR2L4, GFRA2
